# Boucher-Neuhauser syndrome

Organism: Homo sapiens
Source: DISEASES (Jensen lab), knowledge channel; confidence from 1 to 5

A syndrome characterized by spinocerebellar ataxia, hypogonadotropic hypogonadism, and chorioretinal dystrophy that has material basis in homozygous or compound heterozygous mutation in PNPLA6 on 19p13.2.

Genes annotated directly (1):
- PNPLA6 (patatin like domain 6, lysophospholipase): confidence 5, MedlinePlus

Identifier: DOID:0111265
Synonyms: ataxia-hypogonadism-choroidal dystrophy syndrome; BNHS; chorioretinal dystrophy, spinocerebellar ataxia, and hypogonadotropic hypogonadism
Parent terms: is a autosomal recessive disease; is a hypogonadism; is a syndrome; is a fundus dystrophy; is a Spinocerebellar Ataxias
